microRNA set: NONHSAG053377
Species: Homo sapiens
Database: miEAA, NPInter precursor

microRNAs (7):
hsa-mir-150, hsa-mir-181c, hsa-mir-181d, hsa-mir-194-2, hsa-mir-222, hsa-mir-30c-1, hsa-mir-411
